mediator complex binding
Mus musculus, miEAA, miRPathDB GO Molecular function mature

microRNAs (12):
mmu-miR-135a-5p, mmu-miR-23a-3p, mmu-miR-449c-5p, mmu-miR-582-5p, mmu-miR-449b, mmu-miR-23b-3p, mmu-miR-511-5p, mmu-miR-34c-5p, mmu-miR-532-5p, mmu-miR-449a-5p, mmu-miR-34a-5p, mmu-miR-135b-5p
